Organism: Homo sapiens
Source: singleCellBase
Tissue: Lung

Markers, PMID 33142113 (2):
- NKX2-1 (NK2 homeobox 1)
- SFTPB (surfactant protein B)

Cell type: Human lung alveolar type 2, Lung
Papers: Three-Dimensional Human Alveolar Stem Cell Culture Models Reveal Infection Response to SARS-CoV-2
